# eNoSc complex

Organism: Schizosaccharomyces pombe
Source: Gene Ontology annotations
Aspect: cellular component
Evidence codes: IBA biological aspect of ancestor

A chromatin silencing complex that recruits histone-modifying enzymes and upregulates silencing of rDNA in response to glucose starvation.

Genes annotated directly (1):
- rrp8 (rRNA methyltransferase Rrp8): part of, IBA

Identifier: GO:0061773
Synonyms: energy dependent nucleolar silencing complex
Parent terms: is a chromatin silencing complex; part of nucleolus
